Organism: Xenopus tropicalis
Source: Alliance of Genome Resources disease annotations
Evidence codes: IEA electronic annotation

Associated genes (1):
- exosc9 (exosome component 9): implicated via orthology, IEA based on EXOSC9 (Hsa), RRP45 (Sce)

Disease: pontocerebellar hypoplasia type 1D
A pontocerebellar hypoplasia type 1 characterized by severe hypotonia and motor neuronopathy detectable at birth or in infancy that has material basis in homozygous or compound heterozygous mutation in the EXOSC9 gene on chromosome 4q27.
Identifier: DOID:0112323
Synonyms: EXOSC9-RELATED CONDITION; PCH1D
Parent terms: is a autosomal recessive disease; is a pontocerebellar hypoplasia type 1
